MP:0004363 stria vascularis degeneration
Mus musculus, Enrichr library MGI Mammalian Phenotype 2017

Set type: genes associated with a phenotype

Genes (10):
- Cdh23 (cadherin related 23 (otocadherin))
- Fzd4 (frizzled class receptor 4)
- Grxcr1 (glutaredoxin, cysteine rich 1)
- Lama2 (laminin, alpha 2)
- Myo6 (myosin VI)
- Ndp (Norrie disease (pseudoglioma) (human))
- Polg (polymerase (DNA directed), gamma)
- Pou4f3 (POU domain, class 4, transcription factor 3)
- Scarb2 (scavenger receptor class B, member 2)
- Slc26a4 (solute carrier family 26, member 4)
